Intestinal disaccharidase deficiencies and disaccharide malabsorption
Homo sapiens, Enrichr library PheWeb 2019

Set type: genes mapped to variants associated with a trait
Resource: http://pheweb.sph.umich.edu/

Genes (13):
AP3B1, BACE2, FN1, GRXCR1, KCTD8, OSBPL5, RELN, SP3, TBX3, TENM3, TTF2, UBE2NL, ZHX2
